Organism: Homo sapiens
Source: Harmonizome dataset Reactome Pathways 2014
Set type: pathway

Genes (50):
- ABCC1 (ATP binding cassette subfamily C member 1 (ABCC1 blood group))
- AKR1C3 (aldo-keto reductase family 1 member C3)
- ALOX12 (arachidonate 12-lipoxygenase, 12S type)
- ALOX12B (arachidonate 12-lipoxygenase, 12R type)
- ALOX15 (arachidonate 15-lipoxygenase)
- ALOX15B (arachidonate 15-lipoxygenase type B)
- ALOX5 (arachidonate 5-lipoxygenase)
- ALOX5AP (arachidonate 5-lipoxygenase activating protein)
- CBR1 (carbonyl reductase 1)
- CYP1A1 (cytochrome P450 family 1 subfamily A member 1)
- CYP1A2 (cytochrome P450 family 1 subfamily A member 2)
- CYP1B1 (cytochrome P450 family 1 subfamily B member 1)
- CYP2C19 (cytochrome P450 family 2 subfamily C member 19)
- CYP2C8 (cytochrome P450 family 2 subfamily C member 8)
- CYP2C9 (cytochrome P450 family 2 subfamily C member 9)
- CYP2J2 (cytochrome P450 family 2 subfamily J member 2)
- CYP2U1 (cytochrome P450 family 2 subfamily U member 1)
- CYP4A11 (cytochrome P450 family 4 subfamily A member 11)
- CYP4A22 (cytochrome P450 family 4 subfamily A member 22)
- CYP4B1 (cytochrome P450 family 4 subfamily B member 1)
- CYP4F11 (cytochrome P450 family 4 subfamily F member 11)
- CYP4F2 (cytochrome P450 family 4 subfamily F member 2)
- CYP4F22 (cytochrome P450 family 4 subfamily F member 22)
- CYP4F3 (cytochrome P450 family 4 subfamily F member 3)
- CYP4F8 (cytochrome P450 family 4 subfamily F member 8)
- CYP8B1 (cytochrome P450 family 8 subfamily B member 1)
- DPEP1 (dipeptidase 1)
- DPEP2 (dipeptidase 2)
- DPEP3 (dipeptidase 3)
- EPHX2 (epoxide hydrolase 2)
- GGT1 (gamma-glutamyltransferase 1)
- GGT5 (gamma-glutamyltransferase 5)
- GPX1 (glutathione peroxidase 1)
- GPX2 (glutathione peroxidase 2)
- GPX4 (glutathione peroxidase 4)
- HPGD (15-hydroxyprostaglandin dehydrogenase)
- HPGDS (hematopoietic prostaglandin D synthase)
- LTA4H (leukotriene A4 hydrolase)
- LTC4S (leukotriene C4 synthase)
- MAPKAPK2 (MAPK activated protein kinase 2)
- PLA2G4A (phospholipase A2 group IVA)
- PRXL2B (peroxiredoxin like 2B)
- PTGDS (prostaglandin D2 synthase)
- PTGES (prostaglandin E synthase)
- PTGES3 (prostaglandin E synthase 3)
- PTGIS (prostaglandin I2 synthase)
- PTGR1 (prostaglandin reductase 1)
- PTGS1 (prostaglandin-endoperoxide synthase 1)
- PTGS2 (prostaglandin-endoperoxide synthase 2)
- TBXAS1 (thromboxane A synthase 1)

Gene set: Arachidonic acid metabolism
The chemical reactions and pathways involving arachidonic acid, a straight chain fatty acid with 20 carbon atoms and four double bonds per molecule. Arachidonic acid is the all-Z-(5,8,11,14)-isomer. (Gene Ontology, GO_0019369)
Link: http://www.reactome.org/PathwayBrowser/#/R-HSA-2142753
